GO term: positive regulation of RNA splicing
Species: Homo sapiens
Database: Gene Ontology annotations
Description: Any process that activates or increases the frequency, rate or extent of RNA splicing.
Identifier: GO:0033120
Parent terms: is a positive regulation of gene expression; is a regulation of RNA splicing
Regulates: positively regulates RNA splicing
Child terms with annotated genes: positive regulation of mRNA splicing, via spliceosome (15)
Aspect: biological process
Evidence codes: IBA biological aspect of ancestor; IDA direct assay; IEA electronic annotation; IMP mutant phenotype; IPI physical interaction

Genes annotated directly (17):
- DYRK1A (dual specificity tyrosine phosphorylation regulated kinase 1A): involved in, IDA (has input MAPT) PMID:28377597; IBA
- ERN1 (endoplasmic reticulum to nucleus signaling 1): involved in, IDA PMID:19622636; IEA
- FAM120A (family with sequence similarity 120 member A): involved in, IDA PMID:37595559
- FAM120A2P (family with sequence similarity 120A2, pseudogene): involved in, IDA (part of positive regulation of lipid biosynthetic process) PMID:37595559
- HABP4 (hyaluronan binding protein 4): involved in, IMP PMID:19523114; IBA
- HNRNPLL (heterogeneous nuclear ribonucleoprotein L like): involved in, IDA PMID:18669861
- HSPA1A (heat shock protein family A (Hsp70) member 1A): involved in, IDA (has input XBP1) PMID:20625543
- PIK3R1 (phosphoinositide-3-kinase regulatory subunit 1): involved in, IMP PMID:20348923
- POLR2A (RNA polymerase II subunit A): involved in, IDA PMID:21536736
- RBM20 (RNA binding motif protein 20): involved in, IMP PMID:22466703; IEA
- RBM22 (RNA binding motif protein 22): involved in, IDA PMID:22246180
- SETX (senataxin): involved in, IMP PMID:19515850
- SLC38A2 (solute carrier family 38 member 2): involved in, IPI with XBP1 PMID:22215663
- SRSF1 (serine and arginine rich splicing factor 1): involved in, IMP (part of positive regulation of lipid biosynthetic process) PMID:19561594
- SRSF5 (serine and arginine rich splicing factor 5): involved in, IEA
- U2AF2 (U2 small nuclear RNA auxiliary factor 2): involved in, IDA PMID:21536736
- ZPR1 (ZPR1 zinc finger): involved in, IMP PMID:11283611

Further genes annotated to more specific terms (15):
CELF3, CELF4, CLNS1A, DAZAP1, NCBP1, NUP98, PRDX6, PRMT5, RBMX, RPS6KB1, SNW1, STH, THRAP3, TRA2B, WDR77
